Organism: Mus musculus
Source: Alliance of Genome Resources disease annotations
Evidence codes: IEA electronic annotation

Associated genes (1):
- Hax1 (HCLS1 associated X-1): implicated via orthology, IEA based on HAX1 (Hsa)

Disease: severe congenital neutropenia 3
A severe congenital neutropenia characterized by bone marrow failure resulting in low numbers of neutrophils, increased susceptibility to bacterial and fungal infections, and increased risk of developing myelodysplastic syndrome or acute myeloid leukemia that has material basis in homozygous or compound heterozygous mutation in the HAX1 gene on chromosome 1q21.3.
Identifier: DOID:0112133
Synonyms: autosomal dominant or sporadic congenital neutropenia; congenital agranulocytosis; infantile agranulocytosis; infantile genetic agranulocytosis; Kostmann's agranulocytosis; Kostmann's syndrome
Parent terms: is a severe congenital neutropenia; is a autosomal recessive disease
